# Congenital atresia of pulmonary valve

Organism: Homo sapiens
Source: DisGeNET, all sources
Class: Disease or Syndrome

Score 0.1 to 0.3 (5):
FOXF1, POLA1, PIGL, TTC7A, STPG4

Score below 0.1, mostly text-mined (6):
- FN1 (fibronectin 1)
- GATA4 (GATA binding protein 4)
- GDF1 (growth differentiation factor 1)
- ISL1 (ISL LIM homeobox 1)
- NODAL (nodal growth differentiation factor)
- CHDH (choline dehydrogenase)

UMLS: C0242855
